Gene set: Pulmonary Artery Endothelial Cell (id:526)
Species: Homo sapiens
Database: Enrichr library HuBMAP ASCT plus B augmented w RNAseq Coexpression
Set type: marker genes of a cell type
Resource: https://hubmapconsortium.github.io/ccf-asct-reporter/

Genes (103):
ADAMTS9 ADGRF5 ADGRL2 ADGRL4 ANGPTL2 APLNR AQP1 ARHGEF15 BGN C1QTNF5 CACNA2D1 CD34 CDH11 CDH5 CLEC14A COL14A1 COL1A1 COL1A2 COL3A1 COL4A1 COL4A2 COL5A2 CPXM2 CRYAB CXCL12
CYYR1 DCN DDR2 DKK2 DPT DPYSL3 ECSCR EDNRA EDNRB EFNB2 EFS FAM162B FBN1 FBXL7 FHL5 FIBIN FMOD FNDC1 FRZB FSTL1 GJA1 GJA4 GJA5 HMCN1 HSPB6
HTRA1 IGFBP5 ISLR KDR LAMA2 LAMA4 LDB2 LMOD1 LUM MEDAG MEOX2 MFAP4 MMP2 MMRN2 MXRA5 NES NOTCH4 OLFML3 PAMR1 PCDH18 PCDHGB7 PDGFRA PDGFRB PDZRN3 PHLDB1
PLPP3 PODN POSTN PRKG1 PRRX1 PTH1R RAMP2 RASL12 RGS5 RHOJ ROBO4 RUNX1T1 SFRP1 SHROOM4 SLCO2A1 SLIT2 SLIT3 SMOC2 SOD3 SPARCL1 SULF1 TEK THBS2 THY1 TIMP3
TMEM100 TMEM47 ZNF423
